# Trim7

Organism: Mus musculus
Source: miEAA, NPInter mature

microRNAs (9):
mmu-miR-125a-3p, mmu-miR-125b-2-3p, mmu-miR-182-5p, mmu-miR-1897-3p, mmu-miR-299a-3p, mmu-miR-331-3p, mmu-miR-351-5p, mmu-miR-6367, mmu-miR-6394
